Organism: Homo sapiens
Source: ChEA3 tissue library, liver
Content: genes co-expressed with the factor in samples of this tissue

Co-expressed genes (300):
TINAGL1, MYOF, ZDHHC13, SCN5A, CDCP1, ELAPOR2, GULP1, SLC35F2, IGKV1OR-2, PNMA2, MACC1, DUSP4, ITGA6, PCDH10, IGF2BP3, ZP1, MGAT5, TGFBRAP1, NFE2L3, CLIP4, HOXA10, PTTG1IP, PRSS23, CHST3, PTPN14,
TNPO1, CRIM1, SCRN1, CRYBG3, ARHGEF28, ANKIB1, RP11-331F4.4, UBE2H, CLSTN1, DLG1, KLK5, SLC25A24, KPNA4, COG5, PRKCI, LAMA4, SPACDR, NKX6-1, CCDC190, SWAP70, APLN, IL2RA, CEP55, ANXA11, PFKP,
HOXD8, BMAL2, HOXA11, MMRN1, EEF1A1, S100A2, PLAU, POFUT4, BNIP3P4, PAX7, JAG2, HOXA9, ST14, SEMA3F, R3HDM2P1, HSPD1P16, NHSL3, TSPAN14, CTNNA1, SYNJ2, TCF3, ZP3, MCAM, AP005901.1, PROCR,
ESYT3, CH17-296N19.1, ESYT2, CBL, GALNT1, ZBED10P, RP11-382A20.3, NCKAP1, OSBPL3, USP54, PLOD2, TUBB6, PLCB3, SLC7A11, CAV1, MUC20, PRSS22, ZNF93, PFKFB2, CTD-2105E13.6, ADAMTS18, CYSRT1, DUSP7, RP11-298A10.2, SERPINB2,
WNT9A, CD2AP, LAMB3, B3GNT3, ATP2C2, RP11-460B17.1, RP11-460N11.2, TMPRSS13, LRRN1, COPB2, SPNS2, YEATS2, WNT7B, SMURF2, EXOC1, MUCL3, VPS35, ITPR3, IGFL1, SINHCAF, QSOX1, LFNG, PLXNA1, LRRC15, KLK12,
GSDMC, SOX2, TTLL10, SCGB1D1, MT4, C6orf15, FEZF1, PTX3, SPRR1A, YWHAG, RELL1, CELA3A, SLC60A1, DDX50, SLC28A3, ARHGEF4, PRSS29P, AC069513.1, HOXA6, KRTAP4-3, RBMS2, FTH1, RP11-57K17.1, COPG1, ACVRL1,
CEP170, HERC4, ZNF521, PADI6, OR2BH1P, CABP7, SEMA3A, ODAD2, BMP3, KRTAP9-8, HTR1B, TNNT2, FGD6, RPTN, ADAM15, KRTAP9-3, EEF1G, CCDC140, PGLYRP3, RNF223, UBA6, NUDCD1, BTBD10, PAX3, ECT2,
KCNA10, RAB11FIP1, NLGN1, CUZD1, NRIP3, NRARP, MEGF6, KIF5B, NCEH1, EHD4, FOXC1, DNAJC5, CTC-518B2.8, LRCH2, AGRN, CD9, NGB, MYO5A, KLK14, SFN, DOCK9, ADGRG1, ECSCR, RAX, LARGE2,
IL12A, MAPK13, FRMPD4, MFN1, SAMD8, SIM2, ANKRD2, ADAM9, MGARP, ABL2, SPRR4, BCL9L, HOXA5, SPIRE1, AFAP1, NDP, KLK9, PTPN20CP, SLFN11, SAPCD2, WDR47, ZBBX, SKIC3, AP3M1, GLS,
ADAM21P1, HSPA8, NUP205, STRIP2, POLR2B, PAM, EFEMP1, MYH15, SPATS2, TRIO, YKT6, CEP97, COL13A1, ZNF355P, ARSJ, RNF39, KCNAB1, LBX1, GPR161, GPR87, SPTLC2, EIF4H, ARHGAP29, CAVIN1, MYEF2,
UBE3C, TMPRSS11E, DDHD2, AKAP12, EPB41L3, CRHR1, CCND1, LUZP1, PAFAH1B2, ESM1, FGFBP1, ERMP1, IFNL2, MB21D2, DCHS1, SLC4A7, AHNAK, SFTPA2, OR10H1, MMRN2, PTBP3, CCDC6, EDN1, WWTR1, SNAPC1,
ATP6V1C2, TFAMP1, ME3, EXOC6B, PLXNA2, WNT10A, NEK11, SERPINE1, CHPF2, NIBAN2, CRACDL, RASAL1, PRR11, SPOCK1, DNAJC13, CLDN4, ANLN, SLK, EXOC8, MYH16, HOXD3, SMS, G3BP2, DNAH8, SLC32A1

Transcription factor: MECOM (MDS1 and EVI1 complex locus)
